DIFAMILAST
Homo sapiens, DGIdb

Targets (4):
- PDE4A (phosphodiesterase 4A): inhibitor; ChEMBL
- PDE4B (phosphodiesterase 4B): inhibitor; ChEMBL
- PDE4C (phosphodiesterase 4C): inhibitor; ChEMBL
- PDE4D (phosphodiesterase 4D): inhibitor; ChEMBL, GuideToPharmacology
